# potassium:chloride symporter activity

Organism: Candida albicans SC5314
Source: Gene Ontology annotations
Aspect: molecular function
Evidence codes: IBA biological aspect of ancestor

Enables the transfer of a solute or solutes from one side of a membrane to the other according to the reaction: K+(out) + Cl-(out) = K+(in) + Cl-(in).

Genes annotated directly (1):
- CAALFM_C306710WA (uncharacterized protein): enables, IBA

Identifier: GO:0015379
Parent terms: is a potassium ion transmembrane transporter activity; is a chloride:monoatomic cation symporter activity
